Organism: Homo sapiens
Source: KEA3, mentha library
Content: binding partners from mentha

Interacting proteins (81):
IDE, MIPEP, RHOJ, AURKA, ATP5PD, CARMIL1, ARHGEF19, ATP5PO, GMPPA, GCC1, TTC19, PAK4, CARD9, RAC1, FHL3, EMD, PKM, CCDC59, SORBS3, RBM6, PMPCA, ATPAF2, DDX6, INKA1, RPA3,
HIGD1A, CCDC57, PDLIM7, C1QBP, PLK1, S100A9, PTPMT1, PMPCB, PITRM1, LNX1, NDUFV1, PTPN21, HTRA2, ARMC7, COA7, NTAQ1, ARRB2, PAK5, PSMF1, CATSPER1, OBSL1, TUBGCP4, AP2S1, EXOSC1, ENKD1,
POLDIP2, CRBN, YWHAZ, SUPT5H, METAP1D, SUPT4H1, PRPF31, CSNK1D, OXCT1, CHCHD2, USP7, TBC1D2B, CCNG1, TANC2, LENG1, CLPB, ARHGEF11, MRPL39, CCDC138, ARHGEF2, CDC42, LZTS2, GATD1, XPNPEP3, AMZ2,
UXT, S100A7, FBLN1, ZNF598, TSGA10, UBR2

Kinase: PAK5 (p21 (RAC1) activated kinase 5)
